microRNA: rno-miR-152-3p
Species: Rattus norvegicus
Database: miRDB v6.0
Method: targets predicted by MirTarget, scored from 50 to 100; a score above 80 is most likely real

Predicted targets, score 80 to 90 (74):
- Aftph (aftiphilin)
- Ahrr (aryl-hydrocarbon receptor repressor)
- Arhgap21 (Rho GTPase activating protein 21)
- Arhgef37 (Rho guanine nucleotide exchange factor 37)
- Atp7a (ATPase copper transporting alpha)
- Bach2 (BACH transcriptional regulator 2)
- Bmp3 (bone morphogenetic protein 3)
- Cand1 (cullin-associated and neddylation-dissociated 1)
- Ccdc71 (coiled-coil domain containing 71)
- Cckbr (cholecystokinin B receptor)
- Cdkn1b (cyclin-dependent kinase inhibitor 1B)
- Chuk (component of inhibitor of nuclear factor kappa B kinase complex)
- Col2a1 (collagen type II alpha 1 chain)
- Coro6 (coronin 6)
- Cox18 (cytochrome c oxidase assembly factor COX18)
- Csf1 (colony stimulating factor 1)
- Cxcl13 (C-X-C motif chemokine ligand 13)
- Dcp2 (decapping mRNA 2)
- Dgcr8 (DGCR8 microprocessor complex subunit)
- Esrrg (estrogen-related receptor gamma)
- Fcho2 (FCH and mu domain containing endocytic adaptor 2)
- Fmr1 (fragile X messenger ribonucleoprotein 1)
- Gap43 (growth associated protein 43)
- Gpm6a (glycoprotein m6a)
- Gpr180 (G protein-coupled receptor 180)
- Gtf2h1 (general transcription factor IIH subunit 1)
- Helz2 (helicase with zinc finger 2)
- Hmg20a (high mobility group 20A)
- Ing2 (inhibitor of growth family, member 2)
- Inhbb (inhibin subunit beta B)
- Kdelr2 (KDEL endoplasmic reticulum protein retention receptor 2)
- Lgalsl (galectin-like)
- Ltbp1 (latent transforming growth factor beta binding protein 1)
- Macir (macrophage immunometabolism regulator)
- Marchf2 (membrane associated ring-CH-type finger 2)
- Mllt10 (MLLT10, histone lysine methyltransferase DOT1L cofactor)
- Mmd (monocyte to macrophage differentiation-associated)
- Mtmr10 (myotubularin related protein 10)
- Nrarp (Notch-regulated ankyrin repeat protein)
- Nsd2 (nuclear receptor binding SET domain protein 2)
- Pgm2l1 (phosphoglucomutase 2-like 1)
- Pou3f2 (POU class 3 homeobox 2)
- Ppp1r10 (protein phosphatase 1, regulatory subunit 10)
- Ppp1r9b (protein phosphatase 1, regulatory subunit 9B)
- Ppp6r1 (protein phosphatase 6, regulatory subunit 1)
- Prickle2 (prickle planar cell polarity protein 2)
- Prkcz (protein kinase C, zeta)
- Rab34 (RAB34, member RAS oncogene family)
- Rbm24 (RNA binding motif protein 24)
- Rfc1 (replication factor C subunit 1)
- Rgma (repulsive guidance molecule BMP co-receptor a)
- Rpe65 (retinoid isomerohydrolase RPE65)
- Rph3al (rabphilin 3A-like (without C2 domains))
- S1pr1 (sphingosine-1-phosphate receptor 1)
- Sgcb (sarcoglycan, beta)
- Slc24a3 (solute carrier family 24 member 3)
- Slc36a4 (solute carrier family 36 member 4)
- Slco4a1 (solute carrier organic anion transporter family, member 4a1)
- Smurf2 (SMAD specific E3 ubiquitin protein ligase 2)
- Snx27 (sorting nexin 27)
- St8sia3 (ST8 alpha-N-acetyl-neuraminide alpha-2,8-sialyltransferase 3)
- Stam (signal transducing adaptor molecule)
- Stard13 (StAR-related lipid transfer domain containing 13)
- Synj1 (synaptojanin 1)
- Tbl1xr1 (TBL1X/Y related 1)
- Tbp (TATA box binding protein)
- Tmem266 (transmembrane protein 266)
- Tnpo1 (transportin 1)
- Trak1 (trafficking kinesin protein 1)
- Ube2d1 (ubiquitin-conjugating enzyme E2D 1)
- Ube2d3 (ubiquitin-conjugating enzyme E2D 3)
- Usp32 (ubiquitin specific peptidase 32)
- Xpo4 (exportin 4)
- Zfp819 (zinc finger protein 819)

Predicted targets, score 90 to 100 (52):
- Phf3 (PHD finger protein 3)
- Epn2 (epsin 2)
- Slc24a2 (solute carrier family 24 member 2)
- Tmem54 (transmembrane protein 54)
- Col4a1 (collagen type IV alpha 1 chain)
- Ucp3 (uncoupling protein 3)
- Cabp7 (calcium binding protein 7)
- Meox2 (mesenchyme homeobox 2)
- Tnrc6a (trinucleotide repeat containing adaptor 6A)
- Sms (spermine synthase)
- Ralbp1 (ralA binding protein 1)
- Arfip1 (ARF interacting protein 1)
- Plaa (phospholipase A2, activating protein)
- Snn (stannin)
- Jph3 (junctophilin 3)
- Ncoa1 (nuclear receptor coactivator 1)
- Adamts15 (ADAM metallopeptidase with thrombospondin type 1 motif, 15)
- Cdk19 (cyclin-dependent kinase 19)
- Kat7 (lysine acetyltransferase 7)
- Canx (calnexin)
- Ino80 (INO80 complex ATPase subunit)
- Map3k9 (mitogen-activated protein kinase kinase kinase 9)
- Npepl1 (aminopeptidase-like 1)
- Cnih4 (cornichon family member 4)
- Errfi1 (ERBB receptor feedback inhibitor 1)
- Wdr20 (WD repeat domain 20)
- Tgfa (transforming growth factor alpha)
- Mmp15 (matrix metallopeptidase 15)
- Nptn (neuroplastin)
- Zfyve26 (zinc finger FYVE-type containing 26)
- B4galt5 (beta-1,4-galactosyltransferase 5)
- Sos2 (SOS Ras/Rho guanine nucleotide exchange factor 2)
- Mdfic (MyoD family inhibitor domain containing)
- Kiaa0232 (KIAA0232 homolog)
- Bicc1 (BicC family RNA binding protein 1)
- Usp33 (ubiquitin specific peptidase 33)
- Elavl4 (ELAV like RNA binding protein 4)
- Cds1 (CDP-diacylglycerol synthase 1)
- Arl6ip1 (ARL6 interacting reticulophagy regulator 1)
- Sik1 (salt-inducible kinase 1)
- Ube3b (ubiquitin protein ligase E3B)
- Rem2 (RRAD and GEM like GTPase 2)
- C1galt1 (core 1 synthase, glycoprotein-N-acetylgalactosamine 3-beta-galactosyltransferase, 1)
- C7h8orf82 (similar to human chromosome 8 open reading frame 82)
- Bcl2l11 (Bcl2-like 11)
- Neurl4 (neuralized E3 ubiquitin protein ligase 4)
- Ywhab (tyrosine 3-monooxygenase/tryptophan 5-monooxygenase activation protein, beta)
- Gadd45a (growth arrest and DNA-damage-inducible, alpha)
- Yipf1 (Yip1 domain family, member 1)
- Nptx1 (neuronal pentraxin 1)
- Rnf38 (ring finger protein 38)
- Mettl15 (methyltransferase 15, mitochondrial 12S rRNA N4-cytidine)
